Organism: Homo sapiens
Source: Enrichr library lncHUB lncRNA Co-Expression
Set type: genes whose expression correlates most with the named gene across public RNA-seq samples
Resource: https://amp.pharm.mssm.edu/lnchub/

Genes (99):
NRIP1, SCYL2, TYW5, UEVLD, TRMT10A, LARP4, KLHL28, MSH3, TRIP11, KIAA0586, CEP350, FNIP1, TOGARAM1, ZNF81, INTS6, GDAP2, PANK3, SEC24B, ZNF543, FPGT, IBTK, MFAP3, ZBED6, UBR5, CEP57L1,
ZNF654, ZNF845, TAF2, WDR36, KRABD5, C6orf120, SLC30A7, SLC39A9, LTN1, MORC3, ZNF800, FANCM, YTHDF3, EXOC5, STX17, RAB3GAP2, UBR3, ZBTB41, NBN, CDC73, USP45, DPY19L4, RBM27, DICER1, PHF20L1,
RO60, PDS5B, NEDD4, SWT1, UHMK1, RALGPS2, FBXL4, LRRC40, SEC24A, HERC4, ALG10, USP38, PIGN, SKIC3, PUS10, ALG11, CPNE3, CEPT1, TRAPPC11, CCDC7, TAB3, VPS13B, PGGT1B, SPATA1, FKTN,
GSTCD, ZNF678, ITCH, ERI2, ERCC4, BLTP3B, SMG1, AFF4, RBAK, CLOCK, ZNF805, BRWD1, PP2D1, VCPIP1, DDI2, LATS1, LRBA, STYX, MISFA, CSNK1G3, AP1AR, PDS5A, SPOPL, PRRC1

Gene set: LINC02246
